Compound: Paliperidone
Species: Homo sapiens
Database: DSigDB
Evidence: ChEMBL activity

Targets (2):
- DRD1 (dopamine receptor D1): Potency 1000.0 nM
- EHMT2 (euchromatic histone lysine methyltransferase 2): Potency 29934.9 nM
